naive
Homo sapiens, Harmonizome dataset GeneRIF Biological Term Annotations

Set type: biological term
Association: gene-biological term associations from literature-supported statements describing functions of genes
Measurement: association by literature curation

Genes (161):
LAG3, RBP4, STAT5B, STK4, CD55, IL12B, MLANA, IL5, MIR181A2, IGFBP3, SOCS3, FYB1, MUC1, SLC6A4, TLR7, CD22, IL7R, FOXP3, MAFB, SQSTM1, PRKCQ, NFKB1, NPPA, RASA1, FOXO1,
IGH, TNFSF4, SELP, MMP2, CCL19, IL18, STAT3, FLT3LG, STAT1, CDK9, ABCB1, IL9, IL33, LEP, CD40, TRB, BTNL8, PTPN6, IL7, CD27, CD19, AR, TERT, CD86, SELL,
TBX21, PIK3C3, IKZF2, IL17A, IL1B, BCL2L11, CD93, ITGB2, FCER2, IFNB1, CD274, TLR5, MAN1A1, BRAF, CSF3, CCR8, BTLA, LEPR, DOK3, ICOS, ICAM1, CORO1A, MIR181A1, JAK3, PIK3CD,
PECAM1, TLR8, HLA-A, EGFR, SYK, HSPD1, ITGAL, MS4A1, JUN, IL2, ITGB7, DUSP6, IL12A, KLRB1, ERBB2, MAPK8, MST1, MIR193B, TLR9, EPHB2, CTSS, CD47, IFNA1, IL21R, ARID3A,
TLR2, IL21, IL27, TNF, CCR10, CD8A, MIR223, IGIP, IL10, ITGA4, CCL21, IKBKB, CCR6, ZAP70, GDNF, P2RX7, IL23R, IL4I1, KCNA3, IL2RB, CCNT1, PRKDC, CD226, TNFRSF14, TCL1A,
IL33R, IL6, IL2RA, TSLP, IFNG, PTPRC, LYN, TGFB1, RNF128, TLR4, CD70, PTPRJ, ITGB1, MTOR, IL2RG, PDCD1, IL15, MTMR6, RUNX1, CD14, TNFSF13B, CD80, F2R, TNFRSF1B, CD4,
IDO1, CD28, CD24, GZMH, LGALS1, HLA-B, FASLG, NOS2, CD5, KLRK1, CCR9
